Organism: Homo sapiens
Source: miEAA, miRTarBase mature

microRNAs (14):
hsa-miR-6856-3p, hsa-miR-379-5p, hsa-miR-3927-3p, hsa-miR-4690-3p, hsa-miR-3928-3p, hsa-miR-128-3p, hsa-miR-6831-5p, hsa-miR-3915, hsa-miR-5685, hsa-miR-4524b-3p, hsa-miR-3529-5p, hsa-miR-3190-3p, hsa-miR-6876-5p, hsa-miR-4476

microRNA set: ALDH4A1
